GO term: release of sequestered calcium ion into cytosol
Species: Bos taurus
Database: Gene Ontology annotations
Description: The process in which calcium ions sequestered in the endoplasmic reticulum, Golgi apparatus or mitochondria are released into the cytosolic compartment.
Identifier: GO:0051209
Synonyms: cytosolic release of sequestered calcium ion (Ca2+); cytosolic release of stored calcium ion (Ca2+); release of stored calcium ion (Ca2+) into cytosol
Parent terms: is a calcium ion transmembrane import into cytosol
Child terms with annotated genes: calcium export from the mitochondrion (3); release of sequestered calcium ion into cytosol by endoplasmic reticulum (10)
Aspect: biological process
Evidence codes: IBA biological aspect of ancestor; IEA electronic annotation; ISA sequence alignment; ISS sequence or structural similarity

Genes annotated directly (7):
- DDIT3 (DNA damage inducible transcript 3): involved in, ISS
- ERO1A (endoplasmic reticulum oxidoreductase 1 alpha): involved in, ISS
- F2R (coagulation factor II thrombin receptor): involved in, ISS
- FKBP1A (FKBP prolyl isomerase 1A): involved in, ISA PMID:11341768
- FKBP1B (FKBP prolyl isomerase 1B): involved in, ISA PMID:12508222
- ITPR1 (inositol 1,4,5-trisphosphate receptor type 1): involved in, ISS; IBA
- ITPR2 (inositol 1,4,5-trisphosphate receptor type 2): involved in, IBA; IEA; ISS

Genes annotated directly: involved in, IBA (5):
- PLCB4 (phospholipase C beta 4)
- PLCB1 (phospholipase C beta 1)
- PLCL2 (phospholipase C like 2)
- PLCG1 (phospholipase C gamma 1)
- IBTK (inhibitor of Bruton tyrosine kinase)

Genes annotated directly: involved in, IBA; IEA (5):
- TRPM2 (transient receptor potential cation channel subfamily M member 2)
- HTR2A (5-hydroxytryptamine receptor 2A)
- HTR2B (5-hydroxytryptamine receptor 2B)
- PKD2 (polycystin 2, transient receptor potential cation channel)
- ITPR3 (inositol 1,4,5-trisphosphate receptor type 3)

Genes annotated directly: involved in, IEA (13):
GP9, FGF2, RYR1, LCK, GP1BA, CACNA1S, E1B863, RYR2, TPCN2, A0AAA9S9T4, PTPRC, PLCG2, GP5

Further genes annotated to more specific terms (8):
CCL3, CCR5, LETM1, NOL3, SLC8B1, TMEM38A, TMEM38B, TMEM65
